Set: thiol-dependent ubiquitin-specific protease activity (GO:0004843)
Species: Caenorhabditis elegans
Database: WormEnrichr library Coexpression Predicted GO Molecular Function 2018
Set type: genes predicted for the term from their co-expression with genes already linked to it

Genes (139):
aap-1, abi-1, acl-11, age-1, air-1, aka-1, aos-1, ari-1.4, atx-3, bath-42, C17G10.1, C27D9.1, cas-2, cdc-25.1, cdc-48.1, cdc-7, cec-10, cep-1, cgh-1, chl-1, cku-70, clk-2, cpb-3, cpna-3, cyb-2.1,
cyb-2.2, cye-1, daf-18, dhhc-6, dna-2, drp-1, drsh-1, dscc-1, dut-1, edc-3, ego-1, ehbp-1, eif-2A, eri-1, erl-1, exo-1, exo-3, F40F8.11, F44B9.8, F52B5.2, F55A11.4, fem-2, fsn-1, gla-3, gld-3,
glh-3, glp-1, gtf-2H3, him-1, him-18, him-3, hira-1, hop-1, hpr-17, ima-1, ima-2, inx-14, inx-22, K12D12.5, kin-18, lex-1, marc-3, mct-5, mes-1, mes-4, met-2, mex-1, mex-5, mex-6, mre-11,
msh-2, msh-6, mut-7, natc-1, nfx-1, nish-1, nmy-2, npp-10, npp-14, npp-9, oma-2, ooc-3, orc-1, parp-1, pash-1, pgap-1, pgs-1, plk-1, pold-1, pole-1, pos-1, prg-1, puf-6, puf-7, puf-8,
rad-51, rcor-1, rga-3, rnp-8, rpn-1, rpn-2, rpt-1, rpt-2, rpt-5, rrf-3, rtel-1, samp-1, sart-3, scc-1, sel-5, sep-1, sin-3, snpc-1.2, spn-4, T16G12.6, tbc-2, tbcd-1, tbp-1, tdpt-1, tim-1,
uba-1, ufd-3, usp-46, vps-26, wago-1, wdr-4, wee-1.3, wrn-1, xpf-1, ythc-2, zipt-7.1, ZK973.1, zyg-11, zyg-9
